# myeloid dendritic cell chemotaxis (GO:0002408)

Organism: Mus musculus
Source: miEAA, GO Annotations indirect mature

microRNAs (1):
- mmu-miR-202-3p
